microRNA set: GO0043497 regulation of protein heterodimerization activity
Species: Homo sapiens
Database: miEAA, miRWalk GO mature

microRNAs (59):
hsa-miR-215-5p, hsa-miR-181d-5p, hsa-miR-34b-3p, hsa-miR-608, hsa-miR-330-3p, hsa-miR-125a-5p, hsa-miR-630, hsa-miR-365a-3p, hsa-miR-148b-3p, hsa-miR-484, hsa-miR-106b-5p, hsa-miR-34c-5p, hsa-miR-93-3p, hsa-miR-16-5p, hsa-miR-296-5p, hsa-miR-192-5p, hsa-miR-136-5p, hsa-miR-30a-5p, hsa-miR-224-5p, hsa-miR-195-5p, hsa-miR-29a-3p, hsa-miR-196b-5p, hsa-miR-103a-3p, hsa-miR-216a-5p, hsa-miR-34a-5p,
hsa-miR-29b-3p, hsa-miR-181a-5p, hsa-let-7a-5p, hsa-miR-200c-3p, hsa-miR-17-5p, hsa-miR-15a-5p, hsa-miR-148a-3p, hsa-miR-21-5p, hsa-miR-24-2-5p, hsa-miR-1-3p, hsa-miR-504-5p, hsa-miR-181c-5p, hsa-miR-185-5p, hsa-miR-451a, hsa-miR-153-3p, hsa-miR-122-5p, hsa-miR-137-3p, hsa-miR-20a-5p, hsa-miR-375-3p, hsa-miR-96-5p, hsa-miR-204-5p, hsa-miR-125b-5p, hsa-miR-181b-5p, hsa-miR-124-3p, hsa-miR-200b-3p,
hsa-miR-7-5p, hsa-miR-449a, hsa-miR-15b-5p, hsa-miR-143-3p, hsa-miR-429, hsa-miR-182-5p, hsa-miR-34b-5p, hsa-miR-29c-3p, hsa-miR-92a-3p
